# NFKB2 (nuclear factor kappa B subunit 2)

Organism: Homo sapiens
Source: ChEA3 tissue library, retina
Content: genes co-expressed with the factor in samples of this tissue

Co-expressed genes (300):
FRMD8, TRIP10, SHC1, ZC3H12A, GNA12, PEDS1-UBE2V1, ITPR3, TWF2, PFN1, PLP2, SQOR, ACO1, SBNO2, RANGAP1, BAIAP2L1, FKBP1A, POFUT1, KIRREL1, TNIP1, ANO6, ECE1, MICB, VDR, RELB, LIF,
UBASH3B, S100A6, CHST7, SLC8B1, VANGL1, SPR, HELZ2, AHNAK, ELL, NECAP2, SH3BP1, CD82, NDE1, RP13-39P12.2, ASL, APOBEC3B, KRT18, WASF2, SMAD3, ELK1, EBI3, COTL1, ARHGEF35, SNX9, MYO1C,
SDC4, MOV10, RGS19, TRIM25, CNOT12, SMURF1, CLIC1, CMTM3, PLAU, CPNE1, MYBL2, CPNE2, CC2D1B, RIGI, AKR1B1, SIPA1, CHMP1A, GCN1, SNX7, CKLF, MYEOV, SLC25A43, EIF3I, BICC1, GALNS,
APEH, OAS3, PLCB3, SLC50A1, NFKB1, PRKD2, OSMR, TGM2, BCL2L12, CH17-296N19.1, RPS6KA1, ADGRG6, MTHFD1, CAP1, RHBDF2, PLD2, ITGB1P1, NAP1L4P1, CYFIP1, FLII, PPM1M, ZNF217, TMEM63A, MOB3A, PIEZO1,
VASP, PLIN3, ULBP3, EHD1, SLC4A11, TRIM14, B4GALT5, TFE3, ADGRE5, PLEC, TNFAIP2, TYK2, DIAPH1, IER3, EGFR, HDAC7, TAP2, PRPF31, ASAP1, RTEL1, ZNFX1, ZNF335, ESYT1, LAMB3, MICAL2,
IFNGR2, TEAD4, TRADD, GRB7, CD37, MEAK7, EPHA2, ANKRD11, PDGFB, LRRC42, AGRN, MTMR12, ITGA3, ARMC7, ZGPAT, BCL9L, TAF6, MTHFD1L, CTU2, ARF6, SECTM1, GPR39, SLC39A1, AK2, TICAM1,
DSG2, S100A13, NOC2L, SHMT1, CSNK1G2, GSS, S100A11, LTBP4, CELSR1, CDC25B, TXLNA, STIMATE, PKN3, CNTNAP3, GNL3L, KCNJ5-AS1, RRAS, STK10, ZC3HAV1, KIF1C, CH507-9B2.1, SLC25A37, ITGB3, CYREN, BIRC3,
CD109, MAVS, CNN2, TCF19, SZRD1, SLC16A13, CCDC102A, TPCN1, BCAR3, CAPZA1, RCC1, RNPEP, TPX2, SLC35A2, AIFM2, ERRFI1, PTPN14, TMEM200B, KIAA0930, KLRC2, TTC7A, PRKAG2, JAK1, DGKZ, CIB1,
FNDC3B, TNFRSF10A, HAS3, SP6, ENO1, ETS1, ROR1, ISY1-RAB43, WASHC5, BATF3, TRIM32, DENND3, ARHGAP29, MAP3K6, CAPN1, FLNA, ZDHHC7, ATG101, RP5-1041C10.3, CH507-9B2.5, SPATA32, RBP5, RHOC, MT2A, LRP5L,
SF3B3, SLC2A4RG, CXCL1, ATIC, BCAT2, RGL3, RP11-391L3.5, GART, PLEKHM2, TINAGL1, PAQR7, GANAB, ESPL1, TEP1, PTBP1, SH3KBP1, TAPBP, EFNA1, RBMS2, RAB34, HOXD11, GFPT2, LRRN4, ILK, ZC3H18,
PPM1F, ABC13-47488600E17.1, HSD17B10, LMNB2, CBS, ICAM1, WNT7B, TGFA, MGAT4B, KLRC3, RP11-331F4.4, LBX2, SLC1A5, TRIM11, ISG15, MOB3C, CRIP1, A4GALT, NFKBIE, BCL3, EIF4G1, KIF18B, HNF1B, GSDMD, PGAM1P7,
MT1JP, PCYT1A, HOXD10, NIBAN2, COXFA4L3, TRIM7, SHKBP1, DNAAF5, SPATA2L, EPHB4, ZNF860, ELF4, GCSAM, IRF2BPL, EIF5A, IQSEC2, TEX13B, NNMT, PNPLA6, FAM133CP, PLEK2, MET, PDZK1IP1, SLC48A1, FECH
